# NO2-dependent IL 12 Pathway in NK cells Homo sapiens h no2il12Pathway

Organism: Homo sapiens
Source: Enrichr library BioCarta 2016
Set type: genes taking part in a curated pathway
Resource: http://cgap.nci.nih.gov/Pathways/BioCarta_Pathways

Genes (9):
- IFNG (interferon gamma)
- IL12A (interleukin 12A)
- IL12B (interleukin 12B)
- IL12RB1 (interleukin 12 receptor subunit beta 1)
- IL12RB2 (interleukin 12 receptor subunit beta 2)
- JAK2 (Janus kinase 2)
- NOS2 (nitric oxide synthase 2)
- STAT4 (signal transducer and activator of transcription 4)
- TYK2 (tyrosine kinase 2)
